Organism: Caenorhabditis elegans
Source: WormEnrichr library GO Cellular Component AutoRIF Predicted zscore
Set type: genes predicted for the term from their co-expression with genes already linked to it

Genes (200):
aat-3, afd-1, ain-2, alr-1, arrd-4, atf-6, atf-7, atg-2, attf-4, B0228.6, baz-2, bet-2, bug-1, C06B8.7, C14A11.2, C16H3.3, C24A8.6, cam-1, cbp-1, cdc-14, cdc-25.2, cdh-4, ced-11, ceh-20, chd-3,
chd-7, chdp-1, cls-3, cnt-2, coh-1, cpt-1, csk-1, cst-1, ctn-1, daf-1, daf-19, daf-3, daf-5, dct-1, ddr-2, din-1, dip-2, dlg-1, dpy-21, dpy-22, dpy-27, dsh-1, ebax-1, efn-4, egl-27,
elks-1, epc-1, epg-7, epn-1, F20C5.6, F26F12.3, F33G12.6, F38B7.3, F46H5.4, F48F7.6, F53B3.5, F53C3.5, F54C8.6, F57G12.1, F58D5.5, F59C12.3, fbxc-51, fkh-7, fmil-1, frm-7, gei-4, gei-8, gmeb-1, gogo-1, gpb-1,
grk-1, gsp-2, hda-4, hif-1, hmp-1, hpk-1, igcm-3, inso-1, inx-3, jac-1, jmjd-3.1, K09F5.6, K10C3.4, kal-1, klc-2, kpc-1, ldb-1, let-526, lgl-1, lin-14, lin-17, lin-59, lin-66, lit-1, lrch-1,
lron-11, lrp-2, M02E1.1, M163.1, mab-20, madd-2, magi-1, mbk-2, mec-8, mig-10, mig-38, miz-1, mml-1, mnk-1, myrf-2, ncam-1, ncx-3, nhl-3, nhr-20, nhr-25, nhr-4, nhr-46, nhr-49, nlr-1, nosr-1,
nsy-1, nurf-1, ogt-1, olrn-1, pbrm-1, pha-4, pkn-1, plx-2, pmk-2, pmk-3, pqn-41, pqn-53, ptp-1, ptp-3, puf-9, pxd-1, R04E5.8, rho-1, rig-1, rpi-2, sax-3, scd-1, sdn-1, sea-2, sek-1,
set-16, shn-1, siah-1, skr-19, skr-21, sli-1, sma-9, snx-27, soem-1, somi-1, sop-2, sor-1, spc-1, sqst-1, sup-12, sup-26, sup-37, syd-2, T09B4.5, T24B8.3, T28B11.1, T28B8.1, tam-1, ten-1, toca-1,
toe-4, tol-1, ttyh-1, unc-108, unc-33, unc-44, unc-5, unc-70, unc-73, unc-84, vab-1, vab-15, vhp-1, W03G11.4, W06H8.6, wdfy-3, wnk-1, Y39G10AR.11, Y43F8C.3, Y44A6C.1, Y97E10AR.1, zag-1, ZC443.3, zfp-1, zoo-1

Gene set: autophagosome (GO:0005776)
